Gene list: Situs inversus
Species: Homo sapiens
Database: Enrichr library Rare Diseases GeneRIF Gene Lists
Set type: genes associated with a disease
Resource: https://www.ncbi.nlm.nih.gov/gene/about-generif

Genes (77):
- MCIDAS (multiciliate differentiation and DNA synthesis associated cell cycle protein)
- RSPH9 (radial spoke head component 9)
- MT-ND1 (mitochondrially encoded NADH dehydrogenase 1)
- HES7 (hes family bHLH transcription factor 7)
- CEP290 (centrosomal protein 290)
- DNAAF4 (dynein axonemal assembly factor 4)
- TNNT2 (troponin T2, cardiac type)
- DNAI1 (dynein axonemal intermediate chain 1)
- PKD1 (polycystin 1, transient receptor potential channel interacting)
- CTC1 (CST telomere replication complex component 1)
- RSPH4A (radial spoke head component 4A)
- BMI1 (BMI1 proto-oncogene, polycomb ring finger)
- MEGF8 (multiple EGF like domains 8)
- KIT (KIT proto-oncogene, receptor tyrosine kinase)
- YAP1 (Yes1 associated transcriptional regulator)
- TMEM67 (transmembrane protein 67)
- NME7 (NME/NM23 family member 7)
- ARL2BP (ARF like GTPase 2 binding protein)
- INVS (inversin)
- DNAAF19 (dynein axonemal assembly factor 19)
- CFAP53 (cilia and flagella associated protein 53)
- NEK8 (NIMA related kinase 8)
- CCNO (cyclin O)
- DNAL4 (dynein axonemal light chain 4)
- DNAAF11 (dynein axonemal assembly factor 11)
- ANKS6 (ankyrin repeat and sterile alpha motif domain containing 6)
- CCDC39 (coiled-coil domain 39 molecular ruler complex subunit)
- ACTC1 (actin alpha cardiac muscle 1)
- TTC21B (tetratricopeptide repeat domain 21B)
- ODAD4 (outer dynein arm docking complex subunit 4)
- ZIC3 (Zic family zinc finger 3)
- SPAG1 (sperm associated antigen 1)
- RSPH1 (radial spoke head component 1)
- STK36 (serine/threonine kinase 36)
- ODAD1 (outer dynein arm docking complex subunit 1)
- COL4A5 (collagen type IV alpha 5 chain)
- ODAD3 (outer dynein arm docking complex subunit 3)
- ANKS3 (ankyrin repeat and sterile alpha motif domain containing 3)
- DNAAF5 (dynein axonemal assembly factor 5)
- DNAH6 (dynein axonemal heavy chain 6)
- CCDC40 (coiled-coil domain 40 molecular ruler complex subunit)
- ZMYND10 (zinc finger MYND-type containing 10)
- MYH7 (myosin heavy chain 7)
- FTO (FTO alpha-ketoglutarate dependent dioxygenase)
- DNAI2 (dynein axonemal intermediate chain 2)
- ODAD2 (outer dynein arm docking complex subunit 2)
- SESN1 (sestrin 1)
- AK7 (adenylate kinase 7)
- DRC1 (dynein regulatory complex subunit 1)
- DNAH5 (dynein axonemal heavy chain 5)
- DPCD (deleted in primary ciliary dyskinesia homolog (mouse))
- CFAP221 (cilia and flagella associated protein 221)
- RPGR (retinitis pigmentosa GTPase regulator)
- HAVCR1 (hepatitis A virus cellular receptor 1)
- NME8 (NME/NM23 family member 8)
- DNAH8 (dynein axonemal heavy chain 8)
- LZTFL1 (leucine zipper transcription factor like 1)
- DNAJB13 (DnaJ heat shock protein family (Hsp40) member B13)
- MKS1 (MKS transition zone complex subunit 1)
- DRC2 (dynein regulatory complex subunit 2)
- DNAAF3 (dynein axonemal assembly factor 3)
- PKD2 (polycystin 2, transient receptor potential cation channel)
- DRC4 (dynein regulatory complex subunit 4)
- GDF1 (growth differentiation factor 1)
- DNAAF2 (dynein axonemal assembly factor 2)
- MBL2 (mannose binding lectin 2)
- DNAL1 (dynein axonemal light chain 1)
- DNAH11 (dynein axonemal heavy chain 11)
- CFTR (CF transmembrane conductance regulator)
- PKD1L1 (polycystin 1 like 1, transient receptor potential channel interacting)
- FOXA2 (forkhead box A2)
- NOS2 (nitric oxide synthase 2)
- NPHP3 (nephrocystin 3)
- PRKCSH (PRKCSH beta subunit of glucosidase II)
- RSPH3 (radial spoke head 3)
- DNAH1 (dynein axonemal heavy chain 1)
- DNAAF1 (dynein axonemal assembly factor 1)
